GO Biological Process Annotations 2015
Organism: Homo sapiens
Source: Harmonizome

positive regulation of blood vessel remodeling: HRG, TMBIM1
  Any process that activates or increases the frequency, rate or extent of blood vessel remodeling. (Gene Ontology, GO_2000504)
cellular response to cisplatin: ADIRF, SLC31A1
  Any process that results in a change in state or activity of a cell (in terms of movement, secretion, enzyme production, gene expression, etc.) as a result of a cisplatin stimulus. (Gene Ontology, GO_0072719)
meiotic cytokinesis: ACTR2, ACTR3, FMN2, PLK1, SPIRE1, SPIRE2
  A cell cycle process that results in the division of the cytoplasm of a cell after meiosis, resulting in the separation of the original cell into two daughter cells. (Gene Ontology, GO_0033206)
male courtship behavior: HEXB
  The behavior of a male, for the purpose of attracting a sexual partner. An example of this process is found in Drosophila melanogaster. (Gene Ontology, GO_0008049)
protein nitrosylation: ADH5, GAPDH, NOS1, NOS2
  The covalent addition of a nitric oxide group to an amino acid within a protein. (Gene Ontology, GO_0017014)
rhombomere formation: EGR2
  The process that gives rise to the rhombomere. This process pertains to the initial formation of a structure from unspecified parts. Rhombomeres are transverse segments of the developing rhombencephalon. Rhombomeres are lineage restricted, express different genes from one another, and adopt different developmental fates. (Gene Ontology, GO_0021594)
basement membrane disassembly: CTSS, HPN
  The controlled breakdown of the basement membrane in the context of a normal process such as imaginal disc eversion. (Gene Ontology, GO_0034769)
chemorepulsion of branchiomotor axon: PLXNA4
  The process in which a branchiomotor neuron growth cone is directed to a specific target site in response to a repulsive chemical cue. Branchiomotor neurons are located in the hindbrain and innervate branchial arch-derived muscles that control jaw movements, facial expression, the larynx, and the pharynx. (Gene Ontology, GO_0021793)
cardiac muscle cell contraction: CAMK2D, SLC9A1
  The actin filament-based process in which cytoplasmic actin filaments slide past one another resulting in contraction of a cardiac muscle cell. (Gene Ontology, GO_0086003)
canalicular bile acid transport: ABCB11, AQP8, AQP9, MIP
  Catalysis of the transfer of bile acid from one side of a hepatocyte plasma membrane into a bile canaliculus. Bile canaliculi are the thin tubes formed by hepatocyte membranes. Bile acids are any of a group of steroid carboxylic acids occurring in bile, where they are present as the sodium salts of their amides with glycine or taurine. (Gene Ontology, GO_0015722)
fungiform papilla morphogenesis: SIX1, SIX4
  The process in which the anatomical structures of the fungiform papilla are generated and organized. The fungiform papilla is a mushroom-shaped papilla of the tongue. (Gene Ontology, GO_0061197)
response to human chorionic gonadotropin: GJB2
  Any process that results in a change in state or activity of a cell or organism (in terms of movement, secretion, enzyme production, gene expression, etc.) as a result of a human chorionic gonadotropin stimulus. (Gene Ontology, GO_0044752)
protein unfolding: ERP29
  The process of assisting in the disassembly of non-covalent linkages in a protein or protein aggregate, often where the proteins are in a non-functional or denatured state. (Gene Ontology, GO_0043335)
positive regulation of isomerase activity: NOD2, PLSCR1, SETMAR, UHRF1
  Any process that increases the activity of an isomerase. An isomerase catalyzes the geometric or structural changes within one molecule. Isomerase is the systematic name for any enzyme of EC class 5. (Gene Ontology, GO_0010912)
negative regulation of tolerance induction: CD86
  Any process that stops, prevents, or reduces the frequency, rate, or extent of tolerance induction. (Gene Ontology, GO_0002644)
l-glutamate(1-) import into cell: CLN8, KCNJ10
fad biosynthetic process: FLAD1
  The chemical reactions and pathways resulting in the formation of FAD, the oxidized form of flavin-adenine dinucleotide. (Gene Ontology, GO_0006747)
cellular ammonia homeostasis: TFAP2B
  Any biological process involved in the maintenance of an internal steady state of ammonia at the level of the cell. (Gene Ontology, GO_0097275)
regulation of reciprocal meiotic recombination: MSH2, PRDM9, UBE2B
  Any process that modulates the frequency, rate or extent of recombination during meiosis. Reciprocal meiotic recombination is the cell cycle process in which double strand breaks are formed and repaired through a double Holliday junction intermediate. (Gene Ontology, GO_0010520)
cellular response to magnetism: ASCL1
  Any process that results in a change in state or activity of a cell (in terms of movement, secretion, enzyme production, gene expression, etc.) as a result of a magnetic stimulus. (Gene Ontology, GO_0071259)
cellular response to progesterone stimulus: ACOD1, SRC
  Any process that results in a change in state or activity of a cell (in terms of movement, secretion, enzyme production, gene expression, etc.) as a result of a progesterone stimulus. (Gene Ontology, GO_0071393)
regulation of eosinophil differentiation: IL5
  Any process that modulates the frequency, rate or extent of eosinophil differentiation. (Gene Ontology, GO_0045643)
regulation of timing of neuron differentiation: ASCL1, HES1, HES3, NR2E1, SOX5
  The process controlling the activation and/or rate at which a relatively unspecialized cell acquires features of a neuron. (Gene Ontology, GO_0060164)
oxidative stress-induced premature senescence: BMAL1, PLA2R1, TP53, WNT16
  A cellular senescence process associated with the dismantling of a cell as a response to oxidative stress, e.g. high levels of reactive oxygen species, such as superoxide anions, hydrogen peroxide, and hydroxyl radicals. (Gene Ontology, GO_0090403)
malonate catabolic process: ACSF3
  The chemical reactions and pathways resulting in the breakdown of malonate, the propanedioate ion. (Gene Ontology, GO_0090410)
interleukin-6 production: ASH1L, AZI2
  The appearance of interleukin-6 due to biosynthesis or secretion following a cellular stimulus, resulting in an increase in its intracellular or extracellular levels. (Gene Ontology, GO_0032635)
abortive mitotic cell cycle: PTPN11, PTPN6
  A cell cycle in which mitosis is begun and progresses normally through the end of anaphase, but not completed, resulting in a cell with increased ploidy. (Gene Ontology, GO_0033277)
colon epithelial cell migration: ARSB
  The orderly movement of a colonic epithelial cell from one site to another, often during the development of a multicellular organism. (Gene Ontology, GO_0061580)
nucleosome mobilization: ARID1A
  The movement of nucleosomes along a DNA fragment. (Gene Ontology, GO_0042766)
foam cell differentiation: SOAT1, SOAT2, TGFB1
  The process in which a relatively unspecialized cell acquires the specialized features of a foam cell. A foam cell is a type of cell containing lipids in small vacuoles and typically seen in atherosclerotic lesions, as well as other conditions. (Gene Ontology, GO_0090077)
